Gene list: accumbens nucleus, core domain
Species: Mus musculus
Database: Enrichr library Allen Brain Atlas
Set type: genes expressed above or below the brain average in a brain structure
Resource: http://www.brain-map.org/

Up-regulated or higher (301):
Abcc12, Ablim2, Actn1, Adam12, Adamts18, Adcy5, Adora2a, Akap1, Alcam, Alg10, Mak, Anxa9, Arhgap10, Arl4d, Arpc1a, Arpp21, Art1, Arx, Atp2b1, Atxn1, Bbs10, Bcl11b, Bhlhb9, Bmp2k, Bub1b,
C11ORF96, C14ORF80, C1ORF177, C20ORF27, C2cd2l, C2ORF44, Ca11, Ca12, Hpca, Cacna1e, Cacna2d3, Carhsp1, Cartpt, Cbr3, Ccna2, Ccnd2, Cd4, Cdc42ep3, Cdhr3, Cdk18, Cdk4, Cebpd, Cemip2, Cep63, Chmp1b,
Chrm4, Chrna2, Chst15, Ckap2, Clcf1, Clec5a, Clip4, Clvs1, Col6a1, Cpne5, Cpsf3, Crisp2, Cryba4, Crybg3, Crym, Ctsg, Cxadr, Cxcl12, Cxcr4, Cyria, Dcx, Ddx5, Dgat2, Dgkb, Dlgap2,
Dlx2, Dlx6, Dock10, Dock4, Dpy19l3, Drd1, Drd2, Drd3, Efhc2, Erlin1, Ezh2, Fam110b, Fbxo22, Fig4, Figla, Flrt3, Foxm1, Gabrg3, Gabrr1, Gal3st2, Galnt13, Gcnt2, Glce, Glt6d1, Gnal,
Gnb4, Gng7, Gpank1, Gpbp1l1, Gpc2, Gpr6, Gpr83, Gpr88, Gprin3, Grm3, Grm7, Gsg1l, Gtf3c1, Gucy1a1, Gucy1b1, H2ac25, H2ac4, Hfm1, Hmgn1, Hnrnph3, Hrh3, Htr1b, Id4, Inf2, Inppl1,
Isyna1, Itgb1bp1, Ivns1abp, Kazn, Kcna4, Kcna5, Kcnab1, Kcnip2, Kcnj2, Kcnk2, Kcnq5, Kdm3a, KIAA1211L, KIAA1462, Kif18b, Klhl2, Klhl7, Kpna2, Lca5, Lilrb4a, Lingo3, Lmnb1, LOC646862, Lpl, Lrrn3,
Man1a, Mb, Mchr1, Mcm7, Meis2, Mfge8, MGC50722, Mki67, Mn1, Mob1a, Msl3, Nasp, Ncapg2, Necab2, Neto1, Ngef, Npas2, Nphp1, Nr2c1, Nr2e1, Nrg2, Nt5dc1, Nup93, Oprk1, OR11A1,
Or4n5, Or5a1, Osbpl8, Otulinl, Pard3, Pcdhga10, Pcdhga9, Pcna, Pde10a, Pde6b, Pde7b, Pdgfc, Pdyn, Penk, Phactr1, Phka1, Phlda1, Pitpnm2, Plekha5, Plk2, Pold1, Pou3f4, Ppp1r1b, Ppp1r2, Ppp1r3b,
Ppp1r7, Ppp1r9a, Ppp2r2a, Ppp3ca, Pptc7, Prc1, Prkar2b, Prkch, Ptpn5, Pttg1ip, Pum1, Rab40b, Rap2b, Rarb, Rasd2, Rasgrp2, Rem2, Rgs2, Rgs20, Rgs9, Ric8b, Ripor2, Rnasel, Rps6ka4, Rps6ka5,
Rragd, Rrm2, S100pbp, S1pr1, Scmh1, Sema5b, Sephs1, Serpina9, Serpine2, Sertad4, Sfxn1, Sh2d5, Sh3rf2, Shisa9, Shkbp1, Slc22a1, Slc35d3, Slc35f4, Slc41a1, Slc4a4, Smad4, Smpd3, Snca, Sntg2, Sowaha,
Sox11, Sox4, Sox8, Sp8, Spata13, Spata2l, Spdef, Spock3, Spry2, St8sia3, Stard5, Stk26, Stra6, Strn, Styxl2, Tac1, Tacr1, TAS2R10, Tbc1d8, Tcerg1l, Tent2, Tesc, Thbs4, Tiam2, Tln1,
Tmed1, Tmem131l, Tmod1, Tmtc2, Tmtc4, Tnip3, Tomm70a, Top2a, Tpx2, Traip, Trerf1, Trhr, Trmt61a, Troap, Ttll10, Unc79, Utrn, Wdr17, Wfs1, Wnt2, Ypel2, Zbtb20, Zfp385b, Zfyve21, ZNF799,
Zswim6

Down-regulated or lower (300):
A1bg, Aard, Aars1, Abcb4, Abhd5, Acss3, Adcyap1, Adgrv1, Adipor2, Adpgk, Adss1, Alg1, Ankrd13d, Ankrd16, Ankrd2, Ap1g2, Ap3m1, Apba1, Apeh, Aplnr, Arl5a, As3mt, Ascc3, Atl3, Atp13a2,
Atp13a4, Bcl7b, Bend6, Bmp15, Bmp5, Bnip3, C14ORF37, C17ORF53, C1ORF194, C1ql2, C1ra, Cadps, Card9, Carmil2, Casp8, Cavin2, Cbr1, Ccdc136, Ccdc8, Ccdc82, Ccdc92, Cckar, Ccl19, Cd83, Cep350,
Chchd5, Ciao1, Cib2, Cited1, Clk3, Clybl, Col5a3, Commd5, Comtd1, Crybb2, Crygc, Csad, Csnk1g3, Cstb, Dcaf4, Dexi, Dgcr2, Dnaja1, Dnajc1, Dqx1, Dus1l, Eda2r, Edem2, Edem3, Efhd2,
Ehd3, EIF2S3, Emb, Emilin2, Eml4, Ephb2, Ephb4, Erbb2, Ercc6l, Exosc4, Fam149a, Fastkd1, Fbln1, Fbn2, Fbxl15, Fcer1a, Flnb, Flt3, Foxo4, Frmpd1, Fundc1, G6pc1, G6pc3, Gale, Galnt1,
Gjb6, Glrx5, Gnaz, Gon4l, Gpr108, Greb1, Grsf1, Hcrtr1, Hdac1, Hdac9, Hectd2, Hecw1, Hes7, Hlcs, Hlx, Hmcn1, Hnf1b, Htra2, Il6st, Impg1, Inpp5e, Ints8, Irf9, Itih5, Jag2,
Kcne2, KIAA1522, KIAA1919, Klc2, Klhdc10, Krt222, Krt27, Lamtor2, Laptm4a, Lax1, Ldhd, Lifr, Lig3, Lim2, LOC102723903, Lpar3, Lrrcc1, Lsr, Ltbp3, Lynx1, Lyrm1, M6pr, Manba, Mapk13, Mapkapk2,
Marchf2, Mast1, Mastl, Mavs, Mblac2, Meox1, Met, Mid1, Mif, Miga1, Minpp1, Mlxipl, Mmaa, Mob2, Mpi, Mpl, Mrpl35, Mrpl47, Mrps2, Mrps34, Mrps35, Mtf1, Mthfsd, Mul1, Naa20,
Ndrg3, Ndst2, Nfkbib, Nfkbie, Nhs, Nlrp2, Nlrp5, Npbwr1, Nsdhl, Nsun4, Nudt5, Odf2, Optn, Ovch2, Pakap, Pappa2, Paqr7, Pars2, Pcbd1, Pdhx, Pdzk1, Pfdn2, Pgap6, Pias3, Pip4p1,
Pkd2l1, Pklr, Plaat3, Plcb3, Plcxd2, Plg, Pno1, Pnpla2, Pnpla3, Pnpla6, Pnpla7, Poglut1, Pparg, Prmt7, Prr5l, Prune2, Psmd4, Ptprcap, Pycr3, Rab10, Rab43, Ralgapa1, Rbbp4, Rhbdf2, Rnf115,
Rora, Rusc2, Rxrb, Sack1h, Scel, Sdsl, Sec11c, Serping1, Sfn, Sh2b2, Shox2, Siglece, Sinhcaf, Slc25a20, Slc27a2, Slc27a3, Slc38a1, Slc38a12, Slc41a3, Slc43a1, Slc4a2, Slc5a1, Slc5a9, Slc61a1, Slc6a9,
Slurp1, Smg6, Snrnp25, Soat2, Srpra, Stat1, Stxbp1, Suox, Syt13, Taf13, Tbc1d1, Tcp11l1, Tmem145, Tmem184c, Tmem208, Tmem229a, Tmem25, Tmem97, Tnfsf13b, Trabd, Traf2, Traf3ip2, Trappc3, Trim31, Tsc22d4,
Tspan17, Tspan4, Ttll7, Txn1, Uba3, Ubxn4, Uchl5, UGT2B7, Usp8, Vamp1, Vdr, Vps26c, Blm, Yars1, Yeats2, Yif1a, Zbtb4, Zcchc2, Zfp512, Zfp608, Zfp609, ZNF175, ZNF665, ZNF764, Znhit6
